Organism: Sus scrofa
Source: Gene Ontology annotations
Aspect: biological process
Evidence codes: IBA biological aspect of ancestor

Genes annotated directly (1):
- UBXN1 (UBX domain protein 1): involved in, IBA

GO term: negative regulation of protein K48-linked deubiquitination
Any process that stops, prevents or reduces the frequency, rate or extent of protein K48-linked deubiquitination.
Identifier: GO:1903094
Synonyms: down regulation of protein K48-linked deubiquitination; down-regulation of protein K48-linked deubiquitination; downregulation of protein K48-linked deubiquitination
Parent terms: is a negative regulation of protein deubiquitination; is a regulation of protein K48-linked deubiquitination
Regulates: negatively regulates protein K48-linked deubiquitination
